Mental Retardation, X-Linked
Homo sapiens, Harmonizome dataset CTD Gene-Disease Associations

Link: http://ctdbase.org/detail.go?type=disease&acc=MESH:D038901
Set type: disease
Association: gene-disease associations by manual literature curation
Measurement: association by literature curation

Genes (22):
SYP OPHN1 ZNF711 ZNF41 PQBP1 FGD1 SLC6A8 AGTR2 IL1RAPL1 DIPK2B UPF3B CASK GDI1 MAOA RAB40AL PCDH19 ATRX RAB39B ZNF674 ARHGEF9 DLG3 PTCHD1
